Relations of Homo sapiens TCHP in curated interaction databases, through Pathway Commons

TCHP interacts with ACTB (BioGRID) [PMID 34079125]; AFDN (BioGRID) [PMID 34079125]; AMOT (BioGRID) [PMID 34079125]; AMPD2 (IntAct/BioGRID) [PMID 27173435]; ATG16L1 (BioGRID) [PMID 37689310]; ATPAF2 (IntAct/BioGRID) [PMID 32296183]; BCAS2 (IntAct/BioGRID) [PMID 32296183]; BEGAIN (IntAct) [PMID 32296183]; BTRC (BioGRID) [PMID 25900982]; C21orf91 (IntAct/BioGRID) [PMID 32296183]; CAMSAP2 (BioGRID) [PMID 34079125]; CBY2 (IntAct/BioGRID) [PMID 32296183]; CCDC125 (IntAct/BioGRID) [PMID 32296183]; CCDC13 (IntAct/BioGRID) [PMID 32296183]; CCDC14 (BioGRID) [PMID 34079125]; CCDC172 (IntAct/BioGRID) [PMID 25416956, 31515488, 32296183]; CCDC85B (IntAct/BioGRID/HPRD) [PMID 16189514]; CDR2 (IntAct/BioGRID) [PMID 25416956, 31515488, 32296183]; CDR2L (IntAct/BioGRID) [PMID 32296183]; CENPJ (IntAct/BioGRID) [PMID 26638075]; CEP104 (IntAct/BioGRID) [PMID 26638075]; CEP128 (IntAct/BioGRID) [PMID 26638075]; CEP135 (IntAct/BioGRID) [PMID 26638075, 34079125]; CEP152 (IntAct/BioGRID) [PMID 26638075]; CEP162 (IntAct/BioGRID) [PMID 26638075].
TCHP interacts with CEP170 (IntAct/BioGRID) [PMID 26638075]; CEP290 (IntAct/BioGRID) [PMID 26638075]; CEP44 (IntAct/BioGRID) [PMID 26638075]; CEP63 (IntAct/BioGRID) [PMID 26638075, 35709258]; CEP89 (IntAct/BioGRID) [PMID 26638075]; CLIP1 (BioGRID) [PMID 34079125]; CNTRL (IntAct/BioGRID) [PMID 26638075]; CNTROB (IntAct/BioGRID) [PMID 26638075]; CPEB4 (BioGRID) [PMID 29395067]; CUL4A (IntAct/BioGRID) [PMID 21145461]; DCTN2 (BioGRID) [PMID 34079125]; DMAP1 (IntAct/BioGRID) [PMID 32296183]; DYDC1 (IntAct/BioGRID) [PMID 25416956, 32296183]; EIF4ENIF1 (IntAct/BioGRID) [PMID 32296183]; EMD (BioGRID) [PMID 34079125]; FAM120C (BioGRID) [PMID 29395067]; FAM184A (BioGRID) [PMID 33957083]; GARRE1 (BioGRID) [PMID 29395067]; GFAP (BioGRID) [PMID 34079125]; GLUL (IntAct/BioGRID) [PMID 26186194, 28514442, 33961781]; GOLGA1 (BioGRID) [PMID 34079125]; HMG20A (IntAct) [PMID 32296183]; HNRNPL (BioGRID) [PMID 28611215]; HOOK2 (IntAct/BioGRID) [PMID 32296183]; ID2 (IntAct/BioGRID) [PMID 32296183].
TCHP interacts with IFFO1 (BioGRID) [PMID 21516116]; IKZF3 (IntAct/BioGRID) [PMID 32296183]; KCTD17 (BioGRID) [PMID 25270598]; KIAA0753 (IntAct/BioGRID) [PMID 26638075, 32296183]; KRT14 (BioGRID/HPRD) [PMID 15731013, 15731016]; KRT15 (IntAct/BioGRID/HPRD) [PMID 16189514, 25416956, 31515488]; KRT16 (IntAct/BioGRID/HPRD) [PMID 15731013, 15731018, 32296183]; KRT18 (BioGRID/HPRD) [PMID 15731013, 15731014, 34079125]; KRT19 (IntAct/BioGRID) [PMID 32296183, 34079125]; KRT24 (IntAct/BioGRID) [PMID 32296183]; KRT32 (IntAct/BioGRID) [PMID 32296183]; KRT34 (IntAct/BioGRID) [PMID 32296183]; KRT35 (IntAct/BioGRID) [PMID 32296183]; KRT40 (IntAct/BioGRID) [PMID 25416956]; KRT5 (BioGRID/HPRD) [PMID 15731013, 15731015]; KRT6A (BioGRID/HPRD) [PMID 15731013, 15731017]; KRT75 (IntAct/BioGRID) [PMID 32296183]; KRT8 (BioGRID/HPRD) [PMID 15731013, 34079125]; LATS1 (BioGRID) [PMID 34079125]; LATS2 (BioGRID) [PMID 24255178]; LCA5 (IntAct/BioGRID) [PMID 26638075]; LTBR (IntAct/BioGRID) [PMID 26186194, 28514442, 33961781]; LZTS2 (IntAct/BioGRID) [PMID 25416956, 29395067]; MED4 (IntAct/BioGRID) [PMID 25281560]; MFN2 (IntAct/BioGRID) [PMID 20930847, 29921586].
TCHP interacts with MIB1 (BioGRID) [PMID 31462741]; MIIP (IntAct/BioGRID) [PMID 32296183]; MIPOL1 (IntAct/BioGRID) [PMID 25416956]; MKRN3 (IntAct/BioGRID) [PMID 25416956, 31515488, 32296183]; MTUS2 (IntAct/BioGRID) [PMID 32296183]; NAB2 (IntAct/BioGRID) [PMID 25416956, 31515488, 32296183]; NDC80 (BioGRID) [PMID 34079125]; NDOR1 (IntAct/BioGRID) [PMID 25416956, 31515488, 32296183]; NEURL4 (IntAct) [PMID 29426014]; NIN (IntAct/BioGRID) [PMID 26638075]; NINL (IntAct/BioGRID) [PMID 26638075]; NME7 (IntAct/BioGRID/HPRD) [PMID 16189514, 25416956, 27173435, 31515488, 32296183]; NUP155 (BioGRID) [PMID 34079125]; NUP54 (IntAct/BioGRID) [PMID 32296183]; ODF2 (IntAct/BioGRID) [PMID 26638075]; OFD1 (IntAct/BioGRID) [PMID 26638075]; PARD3 (BioGRID) [PMID 34079125]; PCM1 (IntAct/BioGRID) [PMID 26638075, 34079125]; PCNT (BioGRID) [PMID 34079125]; PKHD1 (BioGRID) [PMID 34079125]; POC1A (IntAct/BioGRID) [PMID 26638075]; PRDM16 (BioGRID) [PMID 32296183]; PRKN (BioGRID) [PMID 29921586]; PRNP (BioGRID) [PMID 36543142]; PRPH (BioGRID) [PMID 34079125].
TCHP interacts with PSMB5 (IntAct/BioGRID) [PMID 32296183]; PTK2 (BioGRID) [PMID 34079125]; RABGEF1 (IntAct/BioGRID) [PMID 32296183]; RET (BioGRID) [PMID 26638075, 34079125]; RPGRIP1L (IntAct/BioGRID) [PMID 26638075]; RUSC1 (IntAct/BioGRID) [PMID 32296183]; S100P (BioGRID) [PMID 33961781]; SASS6 (BioGRID) [PMID 34079125]; SPAG16 (IntAct/BioGRID) [PMID 27173435]; SPICE1 (IntAct/BioGRID) [PMID 26638075]; SSX2IP (IntAct/BioGRID) [PMID 26638075]; STIL (IntAct/BioGRID) [PMID 26638075, 34079125]; STN1 (IntAct) [PMID 32296183]; SYNE3 (BioGRID) [PMID 34079125]; TEX11 (IntAct/BioGRID/HPRD) [PMID 16189514]; TJP2 (BioGRID) [PMID 34079125]; TNRC6A (BioGRID) [PMID 29395067]; TNRC6B (BioGRID) [PMID 29395067]; TNRC6C (BioGRID) [PMID 29395067]; TRIM27 (IntAct/BioGRID) [PMID 25416956, 31515488]; TRIM54 (IntAct/BioGRID) [PMID 32296183]; TUBB (BioGRID) [PMID 34079125]; TUBG1 (IntAct/BioGRID) [PMID 27173435]; USHBP1 (IntAct/BioGRID) [PMID 32296183]; USP53 (BioGRID) [PMID 35654790].
TCHP interacts with VIM (IntAct/BioGRID/HPRD) [PMID 16189514, 34079125]; VPS33A (BioGRID) [PMID 29778605]; WWOX (IntAct/BioGRID) [PMID 32296183]; ZFP36 (BioGRID) [PMID 29395067]; ZIM2 (IntAct/BioGRID) [PMID 32296183]; ZMAT5 (IntAct) [PMID 32296183].